Peripheral Arteriovenous Fistula
Homo sapiens, Harmonizome dataset DisGeNET Gene-Disease Associations

Link: https://www.disgenet.org/browser/0/1/0/C4021971
Set type: disease
Association: gene-disease associations curated from genetic association studies
Measurement: genetic association by data aggregation from genome-wide association and other genetic association studies

Genes (8):
- RASA1 (RAS p21 protein activator 1)
- EPHB4 (EPH receptor B4)
- ENG (endoglin)
- GDF2 (growth differentiation factor 2)
- ACVRL1 (activin A receptor like type 1)
- COL3A1 (collagen type III alpha 1 chain)
- SMAD4 (SMAD family member 4)
- AGGF1 (angiogenic factor with G-patch and FHA domains 1)
